Set: GOBP_POSITIVE_REGULATION_OF_DNA_BINDING
Species: Mus musculus
Database: MSigDB 2026.2.Mm, GO biological process
Description: positive regulation of DNA binding
Exact source: GO:0043388

Members (11):
- Txn1 (thioredoxin 1)
- Hes1 (hes family bHLH transcription factor 1)
- Hipk1 (homeodomain interacting protein kinase 1)
- Pou4f1 (POU domain, class 4, transcription factor 1)
- Foxc1 (forkhead box C1)
- Egf (epidermal growth factor)
- Hipk2 (homeodomain interacting protein kinase 2)
- Pou4f2 (POU domain, class 4, transcription factor 2)
- Sirt2 (sirtuin 2)
- Hipk3 (homeodomain interacting protein kinase 3)
- Gata3 (GATA binding protein 3)
